autonomic nervous system development (GO:0048483)
Mus musculus, miEAA, GO Annotations indirect mature

microRNAs (5):
mmu-miR-598-3p, mmu-miR-362-3p, mmu-miR-743b-3p, mmu-miR-329-3p, mmu-miR-743a-3p
